# TMA16

Organism: Homo sapiens
Source: miEAA, miRTarBase mature

microRNAs (16):
- hsa-miR-92a-3p
- hsa-miR-892c-5p
- hsa-miR-3942-3p
- hsa-miR-4667-3p
- hsa-miR-6849-3p
- hsa-miR-7106-3p
- hsa-miR-7977
- hsa-miR-1470
- hsa-miR-146a-3p
- hsa-miR-137-3p
- hsa-miR-6772-3p
- hsa-miR-4469
- hsa-miR-101-5p
- hsa-miR-4293
- hsa-miR-5100
- hsa-miR-1245b-3p
